Compound: CEFOTIAM HYDROCHLORIDE
Species: Homo sapiens
Database: DGIdb

Targets (6):
- L3MBTL1 (L3MBTL histone methyl-lysine binding protein 1): DTC
- KDM4A (lysine demethylase 4A): DTC
- EHMT2 (euchromatic histone lysine methyltransferase 2): DTC
- POLI (DNA polymerase iota): DTC
- BAZ2B (bromodomain adjacent to zinc finger domain 2B): DTC
- POLK (DNA polymerase kappa): DTC
